COASY
Homo sapiens, miEAA, miRTarBase mature

microRNAs (32):
hsa-miR-126-5p, hsa-miR-128-3p, hsa-miR-144-3p, hsa-miR-15a-3p, hsa-miR-16-1-3p, hsa-miR-216a-3p, hsa-miR-224-5p, hsa-miR-26a-5p, hsa-miR-26b-5p, hsa-miR-27a-3p, hsa-miR-27b-3p, hsa-miR-331-3p, hsa-miR-3611, hsa-miR-3681-3p, hsa-miR-4422, hsa-miR-4719, hsa-miR-4753-5p, hsa-miR-4795-3p, hsa-miR-5000-5p, hsa-miR-513b-5p, hsa-miR-520d-5p, hsa-miR-524-5p, hsa-miR-548ao-5p, hsa-miR-548av-3p, hsa-miR-548ax,
hsa-miR-548e-5p, hsa-miR-548g-3p, hsa-miR-548n, hsa-miR-5585-5p, hsa-miR-6768-3p, hsa-miR-6773-3p, hsa-miR-760
